Phenotype: endocytosis: decreased (sirolimus)
Species: Saccharomyces cerevisiae S288C
Database: Saccharomyces Genome Database phenotype annotations
Parent terms: is a endocytosis: decreased

Genes whose perturbation gives this phenotype (8):
- ATG8 (ubiquitin-like protein ATG8): null, classical genetics, reduction in the rapamycin-induced internalization of Ste2p, indicating that Atg8p promotes rapamyci PMID:40945725
- END3 (End3p): null, classical genetics, partial rescue of the rapamycin-induced reduction in localization of Ste2p to the plasma membrane, i PMID:40945725
- PKH1 (serine/threonine protein kinase PKH1): null, classical genetics, partial rescue of the rapamycin-induced reduction in localization of Ste2p to the plasma membrane, i PMID:40945725
- PKH2 (serine/threonine protein kinase PKH2): null, classical genetics, partial rescue of the rapamycin-induced reduction in localization of Ste2p to the plasma membrane, i PMID:40945725
- ROD1 (Rod1p): null, classical genetics, partial block of the rapamycin-induced reduction in localization of Ste2p to the plasma membrane, im PMID:40945725
- ROG3 (Rog3p): null, classical genetics, complete block of the rapamycin-induced reduction in localization of Ste2p to the plasma membrane, i PMID:40945725
- TSC11 (TORC2 complex subunit TSC11): null, classical genetics, reduction in the rapamycin-induced internalization of Ste2p, confirming that TORC1 inhibition promot PMID:40945725
- YPK1 (serine/threonine protein kinase YPK1): null, classical genetics, complete block of the rapamycin-induced reduction in localization of Ste2p to the plasma membrane, i PMID:40945725
